Gene set: GOBP_POSITIVE_REGULATION_OF_IMMUNE_RESPONSE
Species: Homo sapiens
Database: MSigDB 2026.2.Hs, GO biological process
Description: positive regulation of immune response
Exact source: GO:0050778

Members (798):
PIKFYVE C3 CR1 RAB11FIP2 TYRO3 CFHR4 LTF PLD2 LAMP1 PLCG2 RAB29 HLA-DMB KLRC3 POLR3F CFHR1 PRKCH PTPRC TRDC ZBTB1 ZDHHC1 VAV3 SPI1 IFNB1 C1QB CD59
MYO1G NCR3 USP17L2 IRAK3 CD79B RPS6KA3 VAV2 HSPA8 CD300LB HERC5 KCNN4 CADM1 USP15 NLRC4 CARD11 SOCS5 CD1C HLA-DPA1 IGHG4 EIF2AK4 GPS2 HMSD PLSCR1 IL40 ZDHHC9
CD86 HAVCR2 DGKZ USP29 CACTIN RBM14 SH2B2 PARP9 NECTIN2 ICOSLG CD79A PPP6C FYB2 MS4A1 OTUD4 IL23A CGAS FGL1 TRAC LGALS3 KLHL6 SUSD4 NFKBIL1 KLRC4 RIGI
PJA2 IGHM HERC6 PAXIP1 CD1B IL10 MIR520E TLR4 TMIGD3 ZDHHC12 ZDHHC18 TRIM11 ENPP3 IL15 TRIM62 TARBP2 WNK1 ABHD8 RNF115 MALT1 BTNL2 ITK RAET1G MAPKAPK3 TRIM41
HSP90B1 MAP2K6 MASP2 EGFR IL17F LRRC19 MMP12 CREBBP BIRC2 CLPB PLA2G5 ZCCHC3 AP3B1 ECSIT PAK2 BTN2A3P CTLA4 IL17A NAIP TLR8 IL18 WDFY1 TRAT1 PDPK1 GBP5
ITGAM TIRAP BTN2A1 AIM2 FBXL2 MIR210 ZDHHC4 HLA-DOB SARM1 SHLD1 FAM120A IRF7 HLA-DQB1 IL12A TICAM2 PIK3CD STAP1 OPA1 BTRC BECN1 SLC39A6 TAB1 PCK1 ABL1 UNC93B1
GDI1 ZDHHC5 CHUK TRAF6 NPLOC4 CD177 MOG BTN2A2 STX7 SFPQ TIFAB CSNK1A1 GCSAML HLA-DMA AKT1 GRAMD4 CRTAM KIR2DL4 A2M C5AR1 PRAM1 GNAS CD300LD TNIP2 PIK3R1
IRAK4 KAT2A LIME1 TLR3 LAT IL4 SLC15A2 F2RL1 SLC11A1 TICAM1 SLC22A13 PLD3 IFIH1 RARA LBP CLEC7A XRCC6 TBK1 FCN3 POLR3D ARID5A MFHAS1 MIR18A USP27X KRT1
TRAF3IP3 SHLD3 MICB CFHR2 FCRL3 LAT2 PLEKHA1 BTNL8 MIR4691 IFI16 IRF1 ERMAP TLR10 MARK4 PRKD1 PRNP SIN3A RNF185 MIR520B MIR20A RSAD2 NFKB1 BAG6 PRKCB CCL5
CCDC134 TRAF3 TRIM69 NFKBIA LRCH4 KLHL22 IGHG1 MIR136 BRD4 USP50 GPR32 KLRC2 IL2 PHPT1 TNFAIP3 IL6 C6 OASL IRGM SMPDL3B DDX41 CBL CARD9 TYROBP BCAR1
NFKBID C1R BTN3A2 MEF2C TIFA NCK1 CR2 CD55 INAVA TRGC2 ADAM8 KLRK1 EPG5 KHDRBS1 PAK1 VSIG4 CTSS PYHIN1 NCKAP1L CFHR5 YWHAG TNFSF4 CD1D LGALS9C LRRC14
RNF220 PTK2 TRBC2 GBP2 TRGC1 ZBP1 NLRP2B MAD2L2 BTN3A3 SCIMP NLRP3 CFD TRBC1 SMURF2 KAT5 CASP6 GPR31 BANK1 C1QC LGALS9B XRCC5 DDX3X NOP53 C8B FOXP1
ULBP1 FFAR2 GPR65 CD8A ZNRF1 BRCC3 NFAM1 RNF170 SEC14L1 SYK YWHAE RBCK1 PLA2G4A IL18R1 SLC46A2 TRIM15 CCR2 PHB1 BLK POLR3G TEC TREM2 RTN4 TRIM3 SECTM1
MIF TASL LYN ALPK1 SMURF1 GPR33 IRAK2 CD276 CD72 AP1G1 TRAF2 PRKCZ IFNL2 CD3E C5 USP18 RNF39 MIR34A CFI PCBP2 EIF2B3 EIF2B5 TRIM6 EP300 HEXIM1
MNDA SPPL3 GPLD1 FGR LCK TRIM31 TNFSF13 DUSP3 XCL1 BTNL3 CYLD RNF125 CCR7 CD247 TLR7 BTN3A1 NMI RNF135 THEMIS TRIM5 SLC15A4 PLSCR2 TESPA1 HHLA2 ZP4
PUM2 NLRP10 PPT1 WNT5A BANF1 C5AR2 FPR1 CPT1A CD47 NLRC5 STING1 CFH HLA-DRB5 LAX1 RIF1 CD274 BTNL10P LPXN BIRC3 CASP1 MIR140 PTPN6 IGHG2 FCN1 KLRD1
NR1D1 MIR149 PMS2 APPL2 CD5 IFNL3 TREX1 CD160 CSK KCNK13 CLEC2A CFP NLRX1 TFRC RNF34 EREG PRKCD TLR6 PELI2 HLA-B HLA-DOA DHX58 MEFV ZAP70 GCSAM
OAS3 FBXO38 NR1H3 SLC15A3 CD46 TLR9 TNIP3 CFB DHX33 HSPA1A PRKD2 MIR146A TLR2 IL23R CD7 PLCG1 CMKLR1 ITCH PSPC1 RNF31 TXK NONO HLA-E C4B REG3G
IRF5 S100A9 RAP1A TSPAN6 SERPING1 SPSB3 IGHA2 MAPKAPK2 IRAK1 RAET1L NOD1 KARS1 SKAP1 NEK7 RASGRP1 AZGP1 TLR5 NLRP1 TAX1BP1 CARD8 CLCF1 CFHR3 AKIRIN2 MSR1 IGHG3
IGHA1 S100A8 BPIFB1 IKBKB FPR3 CD74 FCER2 YES1 SLAMF6 MAPK8 IFNL4 FZD5 CCDC92 CEACAM1 BRD2 MIR200B XIAP POLR3C IRF3 TRIL IGHD CD226 S100A14 XBP1 THY1
EIF2B4 CD1A C1S IFNK PVR PRKCE INPP5D CD22 CD81 RC3H1 HLA-DQA1 COLEC11 OAS1 DHX9 HLA-DRB4 RNF144A HLA-H RALB SIVA1 PDE4D OTULIN LILRA4 TRIM32 RELA CLEC2D
IGKC SIRAL1 RIOK3 CD5L DAB2IP HMGB2 ACOD1 CD3G SPG21 SMPDL3A PYCARD FCN2 STX4 HSP90AA1 TNF ZNF683 HLA-DRB1 GZMK IFI35 NR4A3 IL1B PQBP1 PDE4B RGCC PVRIG
MUL1 TGFB1 CD300A CLNK SLAMF1 LYPLAL1 LILRA2 CYBA SPHK2 MIR200C LACC1 APP DENND1B PHB2 CLU HRG RAET1E LAG3 ITPRIPL1 NLRC3 PYDC2 CYRIB MR1 RPS19 IFNL1
IGLC6 PDCD1 UBQLN1 VAV1 LCP2 DHX35 SLA2 IGLC3 PPP2CA MYD88 EIF2B1 MYO1F PIK3AP1 UBE2K IL1R1 HLA-C CAMP IRF2 FYB1 HLA-DPB1 FPR2 TREML4 ANXA1 MARCHF5 GPR151
HLA-DRB3 IKBKG CD19 PLPP4 LILRB4 LGALS9 NFATC2 MIR17 CR1L MAVS CD80 C7 C9 SMAD6 NOS2 HLA-DRA IL12RB1 ZNFX1 UBASH3A KLRC4-KLRK1 IL21 STOML2 B2M CPTP FCGR2B
VTCN1 PARK7 HDAC6 THEMIS2 TBX21 GATA3 KMT5C DDRGK1 ERBIN SQSTM1 MLH1 PAK3 CD36 SHLD2 NLRP6 NINJ1 FYN NOD2 NR1H4 FADD IGLC7 SRC KIR2DS2 BTNL9 TOMM70
CCL19 PLA2G6 SOS1 MIR21 TLR1 OR6A2 UBR2 CD14 PTPN11 GBP1 PGC CASR IKBKE GPR32P1 C4A PRMT5 CD38 PYDC5 CLEC2B RBM47 IGLC1 ITGB2 RIPK2 PARP1 C1QA
NFKBIZ APPL1 KLK3 CD300LF TRIM10 DDX60 MASP1 RAB7B POLR3B BMX HMGB1 ZP3 HLA-F OGT HCK UBE2N TP53BP1 PRKAA1 MAP3K7 GPR108 PTPRS CLEC6A NAGK ADCY7 SH2D1A
LAPTM5 RC3H2 LATS1 FCHO1 KLRC1 TAOK3 P2RX7 MIR708 ULBP2 C1QBP C2 LGR4 MBL2 EZR IGHE TNFRSF21 CD4 PTPN2 PDCD1LG2 ULBP3 ZNRF4 SASH3 ARRB2 BTK DUSP22
CLEC4E PTPRJ AARS2 LATS2 BLNK LY96 ANKRD17 TRIM65 AURKB C3AR1 CBLB PRKDC PIK3CA STMP1 IFNG ZC3H12A SIRT1 PTPN22 CD8B PRKCQ C4BPA GRB2 UFD1 TGFB2 BTN1A1
RASGRP4 HMCES HLA-G FCMR CD1E HLA-A ZC3HAV1 BCL10 HLA-DQB2 RFTN1 BCL2 HLA-DQA2 HSPA1B TRIM25 HSPD1 IPO5 C8G GFI1 PLA2G1B GSDME ZDHHC3 EIF2AK2 KCNK6 SLC19A1 KMT5B
SH2D1B C4BPB LIMK1 TRIM56 CD3D TNIP1 MATR3 GPATCH3 BAX CD28 PUM1 TKFC COLEC10 MIR19A NMU IL6ST C8A PIK3C3 EIF2B2 ABHD17A LAMP2 MSH2 IL12B
